# NCI-H441

Organism: Homo sapiens
Source: Harmonizome dataset COSMIC Cell Line Gene Mutation Profiles
Set type: cell line
Association: gene-cell line associations by mutation of gene in cell line
Measurement: gene mutation by data aggregation

Genes (663):
A2M, ABCA10, ABCA12, ABCB5, ABCC10, ACADL, ACTA1, ACTN4, ADA2, ADAM19, ADAM2, ADAM20, ADAMTS1, ADAMTS17, ADAMTS5, ADAMTSL4, ADCY2, ADGRB1, ADGRB2, ADGRL3, ADNP, AFF1, AFP, AGBL3, AGO4,
AHNAK2, AJAP1, AKAP13, AKAP9, AKNAD1, ALG13, ALG14, ALG2, ALMS1, ANKHD1, ANKHD1-EIF4EBP3, ANKIB1, ANKRD17, ANKRD36C, ANKRD50, ANO3, APBA2, APOB, ARFGEF2, ARHGAP42, ARHGAP8, ARHGEF17, ARHGEF4, ARHGEF6, ARHGEF7,
ARMC10, ASCL4, ASPM, ASXL2, ATF7IP2, ATP11A, ATP13A4, ATP1A2, ATP1A4, ATP2B2, ATP2B3, BAHCC1, BBS12, BFSP1, BLTP1, BLTP3A, BPIFC, BRCA2, BRPF3, BUB1, CALCB, CAPN12, CARMIL2, CATSPER1, CBX2,
CCDC136, CCDC22, CCDC88C, CCHCR1, CCL27, CD1C, CD37, CDH10, CDH8, CDIPT, CDK13, CECR2, CELSR1, CES5A, CFAP44, CHD1, CHN1, CHRNB3, CILP, CILP2, CIZ1, CLEC5A, CLNK, CLRN2, CMYA5,
CNGB3, CNTN6, CNTNAP2, COG8, COL11A1, COL14A1, COL19A1, COL22A1, COL5A2, COL6A3, CPNE5, CPSF4L, CR1, CRACD, CREB3L3, CROT, CSGALNACT1, CSMD3, CTNNA2, CTTNBP2, CYRIA, DAB1, DACH2, DAPP1, DCAF12,
DCAF12L2, DCAF4L2, DCAF8, DCAF8L1, DDR2, DDX12P, DDX19A, DEK, DENND1C, DENND2B, DENND2C, DERL1, DHRS2, DHX30, DHX40, DISP1, DLC1, DMBT1, DNAH3, DNAH5, DNAH6, DNAJA1, DNAJB8, DNAJC6, DNAJC8,
DNER, DOCK2, DOCK7, DPH2, DPY19L4, DRC1, DRC11, DROSHA, DYNC1I1, DYNC1I2, DYNC2H1, EAF1, EBF2, EBPL, EFHD1, EGFR, ELAC2, ENGASE, ENPP1, ENPP2, ENTPD4, EPHA5, EPHB2, EPHB6, ERAP1,
ERBB4, ERCC5, ERV3-1, ESX1, ETNPPL, EVI2A, EXOSC2, EXTL1, EYS, F11R, FAM131B, FAM135B, FAM13A, FAM90A20, FANCM, FAT1, FBH1, FBN2, FBXL14, FBXO43, FBXO7, FCGR2B, FCHO2, FCRL3, FLG,
FLII, FLNC, FMN1, FMN2, FNIP2, FOXE1, FOXF2, FOXL2, FRG2C, FRYL, FUCA1, FUT1, FZD1, GABPA, GABRA4, GABRA6, GABRG3, GALNT13, GALNT5, GARIN4, GBA2, GIGYF1, GIMAP8, GJB4, GJC3,
GLE1, GLG1, GNRHR, GOLGA5, GOLGA6L2, GON4L, GPR12, GPR139, GPR31, GPR39, GRIA1, GRID1, GRIK3, GRIN2B, GRM4, GRM8, GSTA5, GSTCD, GSTZ1, GTF2E2, GZMA, H2AC13, HARS1, HAUS1, HDAC9,
HEATR5A, HEATR5B, HEPACAM2, HGF, HHLA1, HIF1A, HLA-C, HLA-DQB2, HLA-G, HOXB1, HTR1B, HTR2C, HTT, IK, IKBKE, IKZF1, IL21R, INHBA, INTS1, IPO13, IQCF2, IQCH, IQGAP1, IQUB, ITGA11,
ITGB4, ITSN1, JAKMIP1, JMJD1C, JMY, KAT5, KAT7, KEL, KIAA1671, KIF17, KIF18B, KIF1A, KIF3C, KLHDC4, KLHL1, KLHL10, KLHL3, KLKB1, KPNA7, KRAS, KRT2, KRT85, KRT8P11, KRTAP4-12, KRTAP9-8,
LAMA5, LAMB1, LARS1, LCE1A, LEPR, LILRA5, LMOD1, LOXHD1, LRP1B, LRRC38, LRRC7, LRTM2, LTF, MAGEA1, MAP9, MAPDA, MAPK13, MAPK7, MARCHF11, MCM2, MDGA2, MFRP, MGAM, MICAL1, MID2,
MKX, MLNR, MMRN1, MORC1, MPDZ, MPL, MRE11, MTNR1B, MTREX, MUC12, MUC16, MUC17, MUC2, MUC4, MYBPC1, MYCBP2, MYH15, MYH3, MYH4, MYO5A, MYO7A, MYO7B, MYOZ1, NALCN, NAMPTP1,
NAP1L1, NAPRT, NAV2, NBEA, NCAM2, NCKAP5, NDE1, NDUFV3, NEB, NEDD4, NEDD4L, NEFL, NEGR1, NEU4, NFASC, NFU1, NIPAL4, NLGN4X, NLRC4, NOD1, NOD2, NOM1, NOS1, NOS2, NOX5,
NPY2R, NPY5R, NRP1, NTNG1, NUP210, NUP62, NXF5, NXPE2, NYNRIN, OBSCN, OCRL, OR10H5, OR10P1, OR10V1, OR13G1, OR1F1, OR1S1, OR2AP1, OR2L1P, OR2L3, OR2T6, OR4C11, OR4C6, OR4K17, OR4M2,
OR4N2, OR4S2, OR51B5, OR52K2, OR52N2, OR5D16, OR5D3, OR5H6, OR6Y1, OTOP1, OXA1L, P3H3, PALB2, PALM2AKAP2, PAPOLA, PARP12, PARPBP, PATL1, PCDHA13, PCDHGA1, PCDHGA6, PCDHGB1, PCNX2, PCYT2, PDE2A,
PDZD2, PEG10, PER1, PEX5L, PGBD2, PGD, PHF21B, PHF7, PHOSPHO2, PIEZO2, PKD1L1, PKD1L2, PKHD1, PKHD1L1, PLAT, PLCD3, PLCG2, PLXNA4, PLXNB3, PNN, PNPLA8, POLR2D, POM121L12, POTEF, PPIP5K2,
PPL, PPP1R26, PPP2R5A, PRCP, PREX2, PRKACA, PRKCD, PRKCSH, PRKDC, PROX1, PRR16, PRR5-ARHGAP8, PRSS1, PRSS23, PRUNE2, PTPN13, PTPRZ1, PXMP2, PZP, RAPGEF2, RBFOX1, RBM39, RBP3, RELN, RERE,
RFWD3, RFX3, RFX6, RGS6, RHPN2, RIMS2, RNASEL, RNF11, RNF17, RNGTT, RTTN, RUFY4, RYR1, RYR2, SACK1B, SAMD9, SATB2, SCGB1D4, SCN4A, SCN9A, SCUBE3, SDK2, SEC14L3, SEC16A, SEC63,
SEMA3D, SEMA4A, SEPTIN14, SEPTIN9, SETBP1, SGCD, SGK1, SH3TC1, SHISA3, SHROOM1, SI, SIX3, SLC14A1, SLC16A5, SLC18A3, SLC22A6, SLC25A12, SLC25A32, SLC26A5, SLC26A9, SLC2A2, SLC30A2, SLC44A5, SLC49A3, SLC6A9,
SLC9A4, SLFN5, SMARCA1, SMC4, SMIM3, SMOX, SMPD4, SNRNP200, SOHLH1, SORBS3, SORCS3, SP110, SP4, SPDYE3, SPEN, SPG21, SPHKAP, SPMAP2, SPTBN4, SRRM2, ST6GALNAC5, STK32A, STYXL2, SUGP2, SYCP2,
SYCP2L, SYMPK, SYNE1, SYNPO2, SYNPR, SZT2, TAAR8, TAF1L, TAF7, TANC2, TAOK2, TAS2R1, TAS2R3, TAS2R5, TBC1D3C, TBC1D3H, TDRD6, TENM4, TEX15, TFDP2, TGIF2LY, TGM7, THSD7B, TIGD3, TLN2,
TLR2, TLX2, TMC2, TMC7, TMEM132C, TMEM14C, TMEM204, TMEM237, TMEM71, TNC, TNFRSF10A, TNIP1, TNN, TNNI3K, TNRC6B, TOP2A, TP53, TP53INP1, TPRG1, TPT1, TRAK1, TRIM13, TRIM50, TRIM58, TRIML1,
TRMT5, TRRAP, TSPAN11, TSPAN19, TTC9C, TTF2, TTLL9, TTN, TUBB3, TXNDC2, TYK2, U2AF1, U2SURP, UBA7, UBE2J1, UBE4B, UGT2B4, UMODL1, UNC13C, UNC13D, UNC5D, USP2, USP24, USP32, USP36,
UTS2, VCAN, VWA8, VWDE, WDFY3, WDR35, WDR86, WDR87, WNT11, WSB1, WWOX, XIRP2, XPC, ZBBX, ZBTB37, ZFHX4, ZFP41, ZFP42, ZFP57, ZFYVE16, ZKSCAN7, ZMYND8, ZNF138, ZNF2, ZNF329,
ZNF365, ZNF479, ZNF564, ZNF572, ZNF594, ZNF684, ZNF724, ZNF725P, ZNF765, ZNF808, ZNF831, ZNF839, ZSCAN5DP
